vitreous disease
Homo sapiens, Harmonizome dataset DISEASES Text-mining Gene-Disease Association Evidence Scores

An eye and adnexa disease that is located in the vitreous of the eye. (Human Disease Ontology, DOID_9720)

Set type: disease
Association: gene-disease associations from automated text-mining of biomedical literature
Measurement: association by text-mining

Genes (182):
FN1 TGFB2 EMP2 TGFB1 MTERF3 TTC36 GFAP FGF2 PDGFB CCN2 RLBP1 SEBOX MLXIPL IGFBP6 PIGB SRMS OPTC RPE65 IL1B IL6 TJP1 PLAT SMAD2 MMP2 ENTPD5
PDGFRA TIMP1 MMP9 SEPTIN8 G3BP1 SLC44A2 CD68 PLG ITGA1 AKT1 ADM VEGFA TNC SMAD3 TNF PRG2 FGF1 LHFPL5 MXD1 CXCL8 MMP1 NCR3 SMAD7 CCL2 MET
SCG2 CMKLR2 COL2A1 MMP3 LAMA1 C1orf167 GLB1 PDGFC GLUL TF TIMP2 SEPTIN11 ICAM1 TFRC CA6 SV2A CAPN5 PDGFRB MAP1B HGF THBS1 AGK IKBKG NRN1 TGFBR2
MYLK3 FOS NFIB TSPO OTX1 PCNA CD22 TRAF1 BIN3 SLC25A16 SPARC CLEC11A AGER HMGB1 TAC1 ITGA5 C4B PHYH COL1A1 MTOR VIM DEFA5 MT1A KRT18 GATA1
SAG JUN INHBA FGF5 PITPNM1 LEF1 NPAT MIF MT2A KRT8 OCLN ILK DES TP53 CDH2 RNASEH2A BIRC2 COL1A2 PVR SRC VCL MMP8 CXCL6 HDGF IGF1
CCL22 ZEB1 LGALS3 TMSB10 KRT3 LIMK1 FASLG ESCO2 ALDOA CCL1 S100A4 VWF CCL11 ROBO1 KRT4 CARD17P DCN CCL4 OPN4 IL1A LOXL2 EDN1 CCL3 HBEGF CD34
BMP2K COL11A1 RBP1 ROM1 NPY THBS2 CDH1 KCNJ13 TNFSF13B LAMA3 AXL PRSS3 BBS2 THBD CD163 DPT GPX5 GPX4 GPX1 COL18A1 NR3C2 CAT LCK PTCH1 NF2
LTF PLAUR HSP90AA1 LGALS1 CFI SEPTIN5 LST1
